Transcription factor: AIM2 (absent in melanoma 2)
Species: Homo sapiens
Database: TransmiR v3, ChIP-seq

Level 1: binding at a predicted promoter (1):
hsa-mir-12136
